Gene set: PMC7918644-LSA-2020-00974 TableS2.xlsx-6 SAd2 D BD-SOX2 SOX2
Species: Homo sapiens
Database: Enrichr library Rummagene transcription factors
Study: PMC7918644
Set type: gene sets mined from supplementary tables of open-access papers
Resource: https://rummagene.com/

Genes (188):
AASS, ACTA1, ADAM28, ADCY2, B3GALT1, B3GAT1, BCAT1, BMP4, BMP7, BST2, CACHD1, CADM1, CALM1, CCDC169-SOHLH2, CD200, CDH11, CDK6, CDKN1C, CEMIP2, CGNL1, CHML, CLU, CNKSR2, CNMD, COTL1,
CRABP1, CTTNBP2, CXCL12, CYP26A1, DAB1, DDAH1, DIPK2A, DLK1, DLL3, DNMT3B, DPYSL3, DTNA, ECI2, EDIL3, EFHD2, EFNA5, EPDR1, EPHA4, F12, FABP5, FABP5P3, FABP7, FADS1, FAT1, FBP1,
FEZ1, FGF2, FGFBP3, FHL1, FJX1, FLRT2, FLRT3, FLT1, FN1, FST, FZD7, FZD8, GAL, GALNT3, GDAP1, GDF3, GDPD2, GFPT2, GJA1, GNG4, GPM6B, GPR176, GPR19, GRID2, HAS3,
HHIP, HS3ST3A1, HS3ST5, IGDCC4, IGFBP7, IL23A, IQGAP2, IRX2, JAG1, JPH1, KDR, KITLG, KLHL13, KLKB1, LARGE2, LDB2, LEFTY1, LIN7A, LIPA, LRAT, LRIG1, LRRN2, MAGI2, MAL2, MARCKS,
MATN3, MEGF10, MEIS2, NEBL, NEFL, NEFM, NELL2, NID1, NKAIN4, NLGN4X, NLGN4Y, NODAL, NRP1, NRXN3, OLFM1, OSBPL10, OTX2, PALM2AKAP2, PCDH8, PCSK9, PDGFRA, PDZD4, PEA15, PHYH, POLR3G,
PRDM14, PREX2, PRICKLE1, PTGER3, PTPRZ1, PYGL, RAB3C, RAI14, RASSF8, RBP1, RGMA, RGMB, RHBDL3, RND3, ROR1, SALL3, SCCPDH, SEMA3C, SERPINB9, SERTAD4, SFRP1, SFXN1, SH2B3, SKAP2, SLC16A1,
SLC16A9, SLC1A2, SLCO3A1, SLITRK5, SMPDL3B, SOHLH2, SOX11, SOX21, SOX9, SP8, SPART, STMN2, SYN3, SYT2, TBC1D16, TCF7L1, THBS2, THBS4, TMEM132B, TMEM158, TMEM47, TOX, TOX3, TRAF5, TRIB2,
TSPAN3, TSPAN5, TTYH1, UNC13A, USP44, VASH2, VAT1L, VCAN, WLS, WNT5A, ZIC2, ZIC3, ZIC5
